# clathrin binding

Organism: Arabidopsis thaliana
Source: Gene Ontology annotations
Aspect: molecular function
Evidence codes: IBA biological aspect of ancestor; IDA direct assay; IEA electronic annotation

Binding to a clathrin heavy or light chain, the main components of the coat of coated vesicles and coated pits, and which also occurs in synaptic vesicles.

Genes annotated directly (9):
- AT2G43160 (ENTH/VHS family protein): enables, IDA PMID:17277094; IBA
- AT2G01600 (ENTH/ANTH/VHS superfamily protein): enables, IDA PMID:32968023; IEA
- AT1G14910 (ENTH/ANTH/VHS superfamily protein): enables, IDA PMID:32968023; IEA
- DL1 (dynamin-like protein): enables, IDA PMID:20231465
- DL3 (dynamin-like 3): enables, IDA PMID:20231465
- AT3G16270 (ENTH/VHS family protein): enables, IDA PMID:23771894
- AT1G31440 (SH3 domain-containing protein): enables, IDA PMID:11701884
- AT5G11710 (ENTH/VHS family protein): enables, IDA PMID:16905657; IBA
- AGD5 (ARF-GAP domain 5): enables, IDA PMID:23771894

Genes annotated directly: enables, IEA (15):
- AT1G03050 (ENTH/ANTH/VHS superfamily protein)
- AT1G05020 (ENTH/ANTH/VHS superfamily protein)
- AT1G14686 (ENTH/ANTH/VHS superfamily protein)
- AT1G25240 (ENTH/VHS/GAT family protein)
- AT1G33340 (ENTH/ANTH/VHS superfamily protein)
- AT1G68110 (ENTH/ANTH/VHS superfamily protein)
- AT2G25430 (epsin N-terminal homology (ENTH) domain-containing protein / clathrin assembly protein-like protein)
- AT4G02650 (ENTH/ANTH/VHS superfamily protein)
- AT4G11380 (Adaptin family protein)
- AT4G23460 (Adaptin family protein)
- AT4G25940 (ENTH/ANTH/VHS superfamily protein)
- AT4G32285 (ENTH/ANTH/VHS superfamily protein)
- AT5G11490 (adaptin family protein)
- AT5G35200 (ENTH/ANTH/VHS superfamily protein)
- AT5G57200 (ENTH/ANTH/VHS superfamily protein)

Genes annotated directly: enables, IBA (11):
AT1G08670, AT4G36520, AT1G21660, AT3G59290, JAC1, AT1G30280, AT4G12770, AT3G46540, AUL1, AT4G12780, AT3G23350

Further genes annotated to more specific terms (11):
- CLC2 (Clathrin light chain protein)
- AT2G01920 (ENTH/VHS/GAT family protein)
- AT5G10410 (ENTH/ANTH/VHS superfamily protein)
- AT3G51890 (Clathrin light chain protein)
- AT5G65370 (ENTH/ANTH/VHS superfamily protein)
- AT2G20760 (Clathrin light chain protein)
- AT1G71410 (ARM repeat superfamily protein)
- AT1G22870 (kinase family with ARM repeat domain-containing protein)
- AT3G11130 (Clathrin, heavy chain)
- AT3G08530 (Clathrin, heavy chain)
- AT4G40080 (ENTH/ANTH/VHS superfamily protein)

Identifier: GO:0030276
Parent terms: is a protein binding
Child terms with annotated genes: clathrin heavy chain binding (23); clathrin light chain binding (2)
